Organism: Mus musculus
Source: miEAA, miRTarBase mature

microRNAs (4):
mmu-miR-335-3p, mmu-miR-337-3p, mmu-miR-693-3p, mmu-miR-5101

microRNA set: Fam83e
